Gene set: TIPARP-AS1
Species: Homo sapiens
Database: Enrichr library lncHUB lncRNA Co-Expression
Set type: genes whose expression correlates most with the named gene across public RNA-seq samples
Resource: https://amp.pharm.mssm.edu/lnchub/

Genes (100):
- FMC1 (formation of mitochondrial complex V assembly factor 1)
- TMCO6 (transmembrane and coiled-coil domains 6)
- MED11 (mediator complex subunit 11)
- TMEM223 (transmembrane protein 223)
- MSRB2 (methionine sulfoxide reductase B2)
- DPM3 (dolichyl-phosphate mannosyltransferase subunit 3, regulatory)
- MRPL22 (mitochondrial ribosomal protein L22)
- HSPB9 (heat shock protein family B (small) member 9)
- NDUFB7 (NADH:ubiquinone oxidoreductase subunit B7)
- MRPL24 (mitochondrial ribosomal protein L24)
- CFAP68 (cilia and flagella associated protein 68)
- DNAJC19 (DnaJ heat shock protein family (Hsp40) member C19)
- COX5B (cytochrome c oxidase subunit 5B)
- COA4 (cytochrome c oxidase assembly factor 4 homolog)
- FUOM (fucose mutarotase)
- MRPL57 (mitochondrial ribosomal protein L57)
- TRAPPC6A (trafficking protein particle complex subunit 6A)
- NDUFB10 (NADH:ubiquinone oxidoreductase subunit B10)
- RFNG (RFNG O-fucosylpeptide 3-beta-N-acetylglucosaminyltransferase)
- PCBD1 (pterin-4 alpha-carbinolamine dehydratase 1)
- TMEM256 (transmembrane protein 256)
- OCEL1 (occludin/ELL domain containing 1)
- DNPH1 (2'-deoxynucleoside 5'-phosphate N-hydrolase 1)
- TZMP1 (transition zone microprotein 1)
- ECI1 (enoyl-CoA delta isomerase 1)
- ALKBH7 (alkB homolog 7, RNA demethylase)
- SIRT5 (sirtuin 5)
- USE1 (unconventional SNARE in the ER 1)
- HSD17B8 (hydroxysteroid 17-beta dehydrogenase 8)
- ATP5MC1 (ATP synthase membrane subunit c locus 1)
- RNF181 (ring finger protein 181)
- HMGCL (3-hydroxy-3-methylglutaryl-CoA lyase)
- DCXR (dicarbonyl and L-xylulose reductase)
- EIF4EBP3 (eukaryotic translation initiation factor 4E binding protein 3)
- MIX23 (mitochondrial matrix import factor 23)
- MRPL55 (mitochondrial ribosomal protein L55)
- PTRHD1 (peptidyl-tRNA hydrolase domain containing 1)
- METTL23 (methyltransferase 23, arginine)
- NDUFA2 (NADH:ubiquinone oxidoreductase subunit A2)
- BLOC1S1 (biogenesis of lysosomal organelles complex 1 subunit 1)
- MPST (mercaptopyruvate sulfurtransferase)
- DDT (D-dopachrome tautomerase)
- CHCHD5 (coiled-coil-helix-coiled-coil-helix domain containing 5)
- DUSP23 (dual specificity phosphatase 23)
- RNF5 (ring finger protein 5)
- PCYT2 (phosphate cytidylyltransferase 2, ethanolamine)
- MRPL53 (mitochondrial ribosomal protein L53)
- NDUFA3 (NADH:ubiquinone oxidoreductase subunit A3)
- NDUFAF8 (NADH:ubiquinone oxidoreductase complex assembly factor 8)
- HDDC3 (HD domain containing 3)
- ACOT13 (acyl-CoA thioesterase 13)
- CCDC159 (coiled-coil domain containing 159)
- OXLD1 (oxidoreductase like domain containing 1)
- NDUFA7 (NADH:ubiquinone oxidoreductase subunit A7)
- INO80B (INO80 complex subunit B)
- TIMM8B (translocase of inner mitochondrial membrane 8 homolog B)
- ABHD1 (abhydrolase domain containing 1)
- SMIM26 (small integral membrane protein 26)
- DLEC1 (DLEC1 cilia and flagella associated protein)
- CCDC142 (coiled-coil domain containing 142)
- OXSM (3-oxoacyl-ACP synthase, mitochondrial)
- UQCRQ (ubiquinol-cytochrome c reductase complex III subunit VII)
- NAA38 (N-alpha-acetyltransferase 38, NatC auxiliary subunit)
- SPATA24 (spermatogenesis associated 24)
- C11orf71 (chromosome 11 open reading frame 71)
- CHCHD10 (coiled-coil-helix-coiled-coil-helix domain containing 10)
- DDTL (D-dopachrome tautomerase like)
- ETFB (electron transfer flavoprotein subunit beta)
- ACBD4 (acyl-CoA binding domain containing 4)
- ZNHIT1 (zinc finger HIT-type containing 1)
- YBEY (ybeY metalloendoribonuclease)
- BOLA1 (bolA family member 1)
- ZMAT5 (zinc finger matrin-type 5)
- GAMT (guanidinoacetate N-methyltransferase)
- LAMTOR2 (late endosomal/lysosomal adaptor, MAPK and MTOR activator 2)
- MRPL40 (mitochondrial ribosomal protein L40)
- DNAJC30 (DnaJ heat shock protein family (Hsp40) member C30)
- C8orf82 (chromosome 8 open reading frame 82)
- HINT2 (histidine triad nucleotide binding protein 2)
- PPP1R35 (protein phosphatase 1 regulatory subunit 35)
- LSMEM2 (leucine rich single-pass membrane protein 2)
- TMEM205 (transmembrane protein 205)
- UQCR10 (ubiquinol-cytochrome c reductase, complex III subunit X)
- RPP25L (ribonuclease P/MRP subunit p25 like)
- IFT43 (intraflagellar transport 43)
- CHCHD1 (coiled-coil-helix-coiled-coil-helix domain containing 1)
- ATP5MK (ATP synthase membrane subunit k)
- TEN1 (TEN1 subunit of CST complex)
- EBPL (EBP like)
- MGMT (O-6-methylguanine-DNA methyltransferase)
- CUTA (cutA divalent cation tolerance homolog)
- UQCC5 (ubiquinol-cytochrome c reductase complex assembly factor 5)
- NDUFA1 (NADH:ubiquinone oxidoreductase subunit A1)
- NDUFB1 (NADH:ubiquinone oxidoreductase subunit B1)
- URGCP-MRPS24 (URGCP-MRPS24 readthrough)
- TRPT1 (tRNA phosphotransferase 1)
- MYL5 (myosin light chain 5)
- PET100 (PET100 cytochrome c oxidase chaperone)
- HSCB (HscB mitochondrial iron-sulfur cluster cochaperone)
- ZNHIT2 (zinc finger HIT-type containing 2)
